Disease: Liddle syndrome
Species: Rattus norvegicus
Database: Alliance of Genome Resources disease annotations
Description: A renal tubular transport disease that is characterized by hypertension and hypokalemia caused by dysregulation of epithelial sodium channels causing over expression of the channel.
Identifier: DOID:0050477
Synonyms: Liddle's syndrome; LIDLS; pseudoaldosteronism
Parent terms: is a syndrome; is a renal tubular transport disease
Evidence codes: IEA electronic annotation

Associated genes (9):
- Hecw1 (HECT, C2 and WW domain containing E3 ubiquitin protein ligase 1): implicated via orthology, IEA based on RSP5 (Sce)
- Itch (itchy E3 ubiquitin protein ligase): implicated via orthology, IEA based on RSP5 (Sce)
- Nedd4 (NEDD4 E3 ubiquitin protein ligase): implicated via orthology, IEA based on RSP5 (Sce)
- Nedd4l (NEDD4 like E3 ubiquitin protein ligase): implicated via orthology, IEA based on RSP5 (Sce)
- Scnn1a (sodium channel epithelial 1 subunit alpha): implicated via orthology, IEA based on SCNN1A (Hsa)
- Scnn1b (sodium channel epithelial 1 subunit beta): implicated via orthology, IEA based on SCNN1B (Hsa), Scnn1b (Mmu)
- Scnn1g (sodium channel epithelial 1 subunit gamma): implicated via orthology, IEA based on SCNN1G (Hsa)
- Wwp1 (WW domain containing E3 ubiquitin protein ligase 1): implicated via orthology, IEA based on RSP5 (Sce)
- Wwp2 (WW domain containing E3 ubiquitin protein ligase 2): implicated via orthology, IEA based on RSP5 (Sce)
